# carnitine O-palmitoyltransferase activity

Organism: Sus scrofa
Source: Gene Ontology annotations
Aspect: molecular function
Evidence codes: IBA biological aspect of ancestor; IEA electronic annotation; ISS sequence or structural similarity

Catalysis of the reaction: palmitoyl-CoA + L-carnitine = CoA + L-palmitoylcarnitine.

Genes annotated directly (3):
- CPT1B (carnitine palmitoyltransferase 1B): enables, IEA; IBA; ISS
- CPT1A (carnitine palmitoyltransferase 1A): enables, IEA; IBA
- CPT2 (carnitine palmitoyltransferase 2): enables, IEA; IBA

Identifier: GO:0004095
Parent terms: is a carnitine O-acyltransferase activity; is a O-palmitoyltransferase activity
